# hypoparathyroidism

Organism: Homo sapiens
Source: Harmonizome dataset HPO Gene-Disease Associations
Set type: phenotype
Association: gene-phenotype associations by mapping disease genes to disease phenotypes
Measurement: association by data aggregation

A parathyroid gland disease characterized by decreased function of parathyroid glands with underproduction of parathyroid hormone (PTH), leading to abnormally low ionized calcium levels in the blood. (Human Disease Ontology, DOID_11199)

Genes (33):
AIRE, ARVCF, ATP7B, COL4A5, COMT, FAM111A, GATA3, GCM2, GP1BB, HBB, HIRA, IRX5, LIG4, MT-CO1, MT-CO2, MT-CO3, MT-ND1, MT-ND4, MT-ND5, MT-ND6, MT-TF, MT-TH, MT-TL1, MT-TQ, MT-TS1,
MT-TS2, MT-TW, NSUN2, PTH, PTH1R, TBCE, TBX1, UFD1

Link: http://compbio.charite.de/hpoweb/showterm?id=HP:0000829
